# RXRG (retinoid X receptor gamma)

Organism: Homo sapiens
Source: ChEA3 tissue library, adipose
Content: genes co-expressed with the factor in samples of this tissue

Co-expressed genes (300):
FAM151A, NR1H3, ACY1, KCNK7, ATP5F1AP2, RP11-234B24.6, GAS2L2, FNDC11, PNPO, GLYCTK, EIF4A1P4, HSPA8P8, XPNPEP1, EEF1GP1, CITED1, KLHL10, PRSS50, RP11-573D15.1, SLC25A1, AQP11, RAC3, RP11-500M8.7, PDE1B, PKD2L1, UGT1A4,
SLC2A6, CTC-260F20.3, MRPS16, HOXB6, RTL9, LGALS12, RRP9, RP11-231P20.6, ADISSP, FNDC4, ALAS1, BSCL2, AOC2, CAMK1, ASS1, ITIH1, ESRRA, FRMD8, CLPB, RP5-994D16.12, UROS, RP11-278L15.6, UQCRFS1P1, TALDO1, CIDECP1,
STARD7, COX10, LETM1P2, ASS1P9, NSDHL, PCYT2, ACSF2, POLR1E, YARS2, RPL39P5, ZNF3, STK32C, RP11-395P16.1, EBP, ALDH3B2, SHBG, APRT, C19orf67, MTFP1, TAS1R3, MRPL37, DDX49, RPS2P32, RP11-261C10.8, HAVCR1,
RP11-889L3.4, STAR, MMAB, GRPEL1, DDX28, AP3B2, SNTA1, COQ9, IZUMO4, KLHDC8B, APOC1P1, MPC2, POLD2, GSTZ1, RP4-765C7.2, FCRLB, PDSS1, SRMS, EI24, TMIGD2, MRO, HSPA8P1, MKNK2, GCAT, AFG3L2,
TMX2, EARS2, HOMEZ, PHB1, TST, SLC66A2, PEX19, RP11-302I18.1, LETM1, SLC25A20, ECSIT, FASTKD4, ABHD14A, HYAL3, CLTCL1, HACD1, PRKAR2A, CIMAP1C, MRPL30, RP11-371A22.1, RP11-713C19.2, MRPS27, ISOC2, PYCR3, CIAPIN1,
FITM2, AL021546.6, BEST1, VPS37D, SARS2, UFSP1, TIMM22, CABP7, TLCD1, TRAP1, MRM3, CLMN, ACAD8, C1QBP, GUCD1, MCRIP2, MIEF1, PCCB, MVK, ACAT2, UNC13B, AKR1E2, RP11-1012A1.4, AGT, EIPR1,
ABHD15, TRIM35, MTRNR2L5, RP11-613M10.8, OXSM, ZBTB42, NECAP1, C1orf53, PRELID1P1, H3C4, DDIT4L, TTC38, PRADC1, SCO2, MTRNR2L4, RP11-343H5.4, LARS2, GAMT, COA4, MRPS18A, RP11-651P23.4, LLFOS-48D6.2, AC007325.4, JMJD4, FASTKD5,
FLVCR2, CYC1, DNAJA3, RPS4XP22, THEM6, HSPA8P9, AIMP2, ACADS, TMEM53, MARS2, AP5S1, APEH, AC004556.1, LSMEM2, HSPA8P5, AC114755.7, MRPS11, FAM86GP, IFI27L1, STEEP1, RP11-589F5.4, PLCD1, FARS2, MRPS36P1, ZNF672,
SMPD2, DUS2, ACOT8, ARMC6, COA3, AL513412.1, HMGCS2, ACSS2, RPP25L, CCDC85B, RP11-405L18.4, AMBRA1, ABCC11, VPS25, TARS2, NLE1, RP11-134F2.7, MPDU1, HSP90AB2P, TRPM1, SLC7A5P2, ATP5PB, ZMAT5, VDAC2, MRAP,
HACL2, ANKRD9, CYCSP45, SDHB, WDR3, KLHL18, ALDOA, TWF2, ECE2, RPL12P8, FDXR, SNX19P2, CHP1, PREB, KRT79, VANGL1, CTA-351J1.1, MTCO2P22, TOMM5, SLC25A13, RP5-862K6.4, POMGNT1, HMOX2, DEAF1, DDO,
EXOSC4, AP000350.10, ZNHIT1, DESI1, HROB, DOLK, HADHA, RPSAP8, GLRX2, SIL1, NECAB3, ANKRD13B, C5orf63, SPR, CPB2, RP11-61N20.3, PLCXD1, SYN2, PANK1, COG4, FCRLA, SLC25A52, C19orf12, ENDOG, SNX19P3,
C14orf180, SFXN4, MRPS18B, HSD17B10, QRICH2, LRBA, TIMM8B, MCCC2, NUDT19, UQCC1, SLC39A9, FAR2, ALKBH1, RP11-382M14.1, RP11-170M17.2, PPP2R5D, CCDC134, TRUB2, ARFGAP2, MECR, C1orf50, ATP10A, MRPL44, CHIAP2, PARS2
